PMC2909654__F5
Homo sapiens, Harmonizome dataset PFOCR Pathway Figure Associations 2024

Examples of human disease phenotype correlations in the absence of metabolite sharing but detected by flux correlations (Pathway Figure Optical Character Recognition, )

Study: PMC2909654
Link: https://pfocr.wikipathways.org/figures/PMC2909654__F5.html
Set type: pathway
Association: protein-pathway associations extracted from figures in published literature
Measurement: association by literature curation

Genes (8):
- OTC (ornithine transcarbamylase)
- PPOX (protoporphyrinogen oxidase)
- FECH (ferrochelatase)
- UROD (uroporphyrinogen decarboxylase)
- ALAD (aminolevulinate dehydratase)
- UROS (uroporphyrinogen III synthase)
- ASL (argininosuccinate lyase)
- CPS1 (carbamoyl-phosphate synthase 1)
